Organism: Homo sapiens
Source: miEAA, GO Annotations indirect mature

microRNAs (268):
hsa-miR-4781-3p, hsa-miR-3691-3p, hsa-miR-6766-3p, hsa-miR-4435, hsa-miR-31-3p, hsa-let-7c-5p, hsa-miR-765, hsa-miR-205-3p, hsa-miR-6720-5p, hsa-miR-124-3p, hsa-miR-6888-3p, hsa-miR-4728-5p, hsa-miR-519b-3p, hsa-miR-665, hsa-let-7e-5p, hsa-miR-4726-5p, hsa-miR-4525, hsa-miR-940, hsa-miR-4472, hsa-miR-34a-5p, hsa-miR-125b-2-3p, hsa-miR-6785-5p, hsa-miR-6788-5p, hsa-miR-3929, hsa-miR-887-5p,
hsa-miR-6780a-5p, hsa-miR-615-3p, hsa-miR-450a-1-3p, hsa-miR-548as-3p, hsa-miR-1-3p, hsa-miR-6736-3p, hsa-miR-3663-5p, hsa-miR-4524a-3p, hsa-miR-3689a-3p, hsa-miR-4656, hsa-miR-519e-5p, hsa-miR-6086, hsa-miR-4282, hsa-miR-6758-5p, hsa-miR-320a-3p, hsa-miR-6808-5p, hsa-miR-4644, hsa-miR-3117-5p, hsa-miR-1286, hsa-miR-1290, hsa-miR-4755-5p, hsa-miR-219a-5p, hsa-let-7f-5p, hsa-miR-193b-5p, hsa-miR-203b-3p,
hsa-miR-513b-5p, hsa-miR-377-5p, hsa-miR-130a-5p, hsa-miR-4514, hsa-miR-4530, hsa-miR-7158-3p, hsa-miR-6893-5p, hsa-miR-7162-3p, hsa-miR-4447, hsa-miR-3666, hsa-miR-3141, hsa-miR-515-5p, hsa-miR-128-3p, hsa-miR-4264, hsa-miR-6131, hsa-miR-6883-5p, hsa-miR-4446-5p, hsa-miR-92a-3p, hsa-miR-3689b-3p, hsa-miR-3616-5p, hsa-miR-326, hsa-miR-4476, hsa-miR-26b-5p, hsa-miR-6790-3p, hsa-miR-7110-3p,
hsa-miR-15a-5p, hsa-miR-6078, hsa-miR-6745, hsa-miR-519a-3p, hsa-miR-324-5p, hsa-miR-106b-5p, hsa-miR-6516-5p, hsa-miR-520d-5p, hsa-miR-7160-5p, hsa-miR-1910-3p, hsa-miR-130a-3p, hsa-miR-6874-5p, hsa-miR-218-5p, hsa-miR-4436a, hsa-miR-650, hsa-miR-30c-2-3p, hsa-miR-6873-3p, hsa-miR-4494, hsa-miR-7109-5p, hsa-miR-3180-5p, hsa-miR-1275, hsa-miR-4692, hsa-miR-649, hsa-miR-4695-5p, hsa-miR-6855-5p,
hsa-miR-4517, hsa-miR-5011-5p, hsa-miR-548ay-3p, hsa-miR-30a-5p, hsa-miR-3681-5p, hsa-miR-1273h-5p, hsa-miR-338-3p, hsa-miR-215-3p, hsa-miR-3187-3p, hsa-miR-431-5p, hsa-miR-6890-5p, hsa-miR-6505-5p, hsa-miR-23c, hsa-miR-4645-5p, hsa-miR-204-5p, hsa-let-7b-5p, hsa-miR-4640-5p, hsa-miR-6083, hsa-miR-4671-3p, hsa-miR-6080, hsa-miR-8056, hsa-miR-4257, hsa-miR-1827, hsa-miR-744-3p, hsa-miR-6833-3p,
hsa-miR-143-5p, hsa-miR-4723-5p, hsa-let-7a-5p, hsa-miR-6801-5p, hsa-miR-3613-3p, hsa-miR-4511, hsa-miR-6876-5p, hsa-miR-876-5p, hsa-miR-548at-3p, hsa-miR-4481, hsa-miR-1264, hsa-miR-6512-3p, hsa-miR-3689c, hsa-miR-7856-5p, hsa-miR-455-3p, hsa-miR-5006-3p, hsa-miR-6501-5p, hsa-miR-4745-5p, hsa-miR-6845-3p, hsa-miR-4768-5p, hsa-miR-3156-3p, hsa-miR-4524b-3p, hsa-miR-6089, hsa-let-7d-5p, hsa-miR-202-3p,
hsa-miR-548ap-3p, hsa-miR-149-3p, hsa-miR-25-5p, hsa-miR-4721, hsa-miR-8062, hsa-miR-130b-3p, hsa-miR-1277-5p, hsa-miR-6895-3p, hsa-miR-4717-3p, hsa-miR-6821-3p, hsa-miR-4499, hsa-miR-6513-5p, hsa-miR-378a-5p, hsa-miR-4446-3p, hsa-miR-511-5p, hsa-miR-6856-5p, hsa-miR-4301, hsa-miR-6817-3p, hsa-miR-5088-3p, hsa-miR-4500, hsa-miR-6849-5p, hsa-miR-1182, hsa-miR-4537, hsa-miR-3934-3p, hsa-miR-505-5p,
hsa-miR-30c-1-3p, hsa-miR-3136-3p, hsa-miR-4306, hsa-miR-8076, hsa-miR-7111-5p, hsa-miR-193a-5p, hsa-miR-625-5p, hsa-miR-4743-3p, hsa-miR-301a-3p, hsa-miR-6749-3p, hsa-miR-6832-5p, hsa-miR-4726-3p, hsa-miR-573, hsa-miR-376a-3p, hsa-miR-3122, hsa-miR-8065, hsa-miR-6840-3p, hsa-miR-4423-5p, hsa-miR-4673, hsa-miR-4784, hsa-miR-519c-3p, hsa-miR-301b-3p, hsa-miR-4704-5p, hsa-miR-4519, hsa-miR-454-3p,
hsa-miR-5000-3p, hsa-miR-4458, hsa-miR-183-5p, hsa-miR-548b-3p, hsa-miR-4701-5p, hsa-miR-6511a-5p, hsa-miR-148a-5p, hsa-miR-98-5p, hsa-miR-548s, hsa-miR-514b-5p, hsa-miR-3167, hsa-miR-6508-3p, hsa-miR-4295, hsa-miR-3913-5p, hsa-miR-3150b-3p, hsa-miR-23b-3p, hsa-miR-5698, hsa-miR-363-5p, hsa-miR-6870-5p, hsa-miR-3650, hsa-miR-532-3p, hsa-miR-513c-5p, hsa-miR-190a-3p, hsa-miR-588, hsa-miR-23a-3p,
hsa-miR-548t-3p, hsa-miR-5010-5p, hsa-miR-4665-5p, hsa-miR-548aa, hsa-miR-211-5p, hsa-miR-4457, hsa-miR-3612, hsa-miR-1296-3p, hsa-miR-6825-5p, hsa-miR-6773-3p, hsa-miR-4782-3p, hsa-miR-4795-5p, hsa-miR-185-5p, hsa-miR-2113, hsa-miR-3658, hsa-miR-4279, hsa-miR-6779-5p, hsa-miR-6499-3p, hsa-miR-6832-3p, hsa-miR-499b-5p, hsa-miR-3170, hsa-miR-6513-3p, hsa-miR-4635, hsa-miR-30b-3p, hsa-miR-623,
hsa-miR-4480, hsa-let-7i-5p, hsa-miR-4755-3p, hsa-miR-376b-3p, hsa-miR-8070, hsa-miR-1197, hsa-miR-7106-5p, hsa-miR-4478, hsa-miR-2467-3p, hsa-miR-4699-5p, hsa-let-7g-5p, hsa-miR-1178-5p, hsa-miR-7155-3p, hsa-miR-4680-5p, hsa-miR-524-5p, hsa-miR-2117, hsa-miR-6799-5p, hsa-miR-622

microRNA set: ribonuclease P activity (GO:0004526)
